Transcription factor: HMGN3 (high mobility group nucleosomal binding domain 3)
Species: Homo sapiens
Database: ChEA3 tissue library, brain
Content: genes co-expressed with the factor in samples of this tissue

Co-expressed genes (300):
RP11-529J17.5, AC074033.1, TRAJ43, RP11-567B20.1, RP11-317O24.3, DNAJC19P3, IGLVVI-22-1, TRAPPC2P7, RP13-77O11.12, RP5-891H21.1, DBET, RP11-552J9.13, RP11-651H2.1, GU182360.3, RP11-552E4.4, IGKV2-36, AC005042.1, AC006499.9, AC008622.1, AC010518.2, AC011380.1, AC012363.1, AC016734.1, AC022210.1, AC026449.1,
AC055866.1, AC063956.1, AC063956.2, AC069499.1, AC073130.2, AC098784.1, AC104581.1, AC105009.1, AL135842.1, AL138751.1, AL158839.1, AL162426.1, AL356135.1, AP001888.1, CH17-184J24.5, CR759815.1, CR847794.1, CT476828.15, CT476828.7, CT476828.8, GU182339.12, GU182339.6, GU182343.5, GU182347.12, GU182352.6,
GU182354.3, GU182354.5, GU182358.3, IGHD1-1, IGHD1-14, IGHD1-20, IGHD1-26, IGHD1-7, IGHD1OR15-1A, IGHD1OR15-1B, IGHD2-15, IGHD2-2, IGHD2-21, IGHD2-8, IGHD3-16, IGHD3-22, IGHD3-3, IGHD3-9, IGHD4-11, IGHD4-17, IGHD4-23, IGHD4-4, IGHD4OR15-4A, IGHD4OR15-4B, IGHD5-12,
IGHD5-18, IGHD5-24, IGHD5-5, IGHD5OR15-5A, IGHD5OR15-5B, IGHD6-13, IGHD6-19, IGHD6-25, IGHD6-6, IGHD7-27, IGHVIII-22-2, MICG, NMTRS-TGA3-1, RP1-66C13.2, RP11-145M9.2, RP11-157B13.10, RP11-324E6.8, RP11-467N20.8, RP4-655C5.7, RP6-166C19.18, RP6-166C19.23, TEX28P1, TEX28P2, TRBD1, TRDD1,
TRDD2, TRDD3, USP9YP24, VN1R105P, WI2-1043J20.1, XXBAC-BCX105G6.11, ZNF736P12Y, GU182353.5, GU182355.5, IGHD2OR15-2A, IGHD2OR15-2B, IGHJ1P, IGLV3-30, RP11-586K12.7, ELOCP12, ELOCP6, RP11-1437A8.2, KRT18P53, RP11-395E19.5, AL049872.1, OR2A41P, AC018902.1, TSPY16P, AC007322.5, RP11-453N3.7,
REXO1L9P, RP11-564H18.1, TSPY21P, TRBJ2-1, CTD-3216D2.4, CH17-184J24.3, CH17-184J24.4, CH17-220P3.1, CH17-220P3.2, CH17-220P3.3, MTND1P1, RP5-1021I20.7, RP11-726G23.6, AC009121.1, TSPY18P, TSPY19P, RP11-468N14.3, RFPL4AP5, LA16C-60G3.5, ELOCP35, IGHEP1, RP11-485B17.3, RP11-434J24.3, IGLJ4, DLGAP5P1,
IGHVIII-26-1, RP11-473E1.1, IGHV1-14, RP6-166C19.17, RP6-166C19.20, IGHV3-65, IGHVII-67-1, IGHV1-68, RP11-163I18.2, RP11-390C19.1, IGHVIII-67-3, ZNF736P4Y, RP11-373F14.1, RP11-147B8.3, CT47A6, RAB9AP1, RAB9AP3, RP11-510N19.3, ZYXP1, RP11-790L1.3, HSFY7P, HSFY8P, TRAPPC2P5, RP11-726G23.3, RP11-56L13.6,
AC010518.3, RP11-539E17.3, MTND2P3, RP11-809F4.4, LCE3B, AC078974.2, IGHD3-10, RP11-467N20.11, LL22NC03-102D1.16, RP4-655L22.5, IGKV2-4, IGHV1OR16-2, RP3-433G13.1, RP11-443C10.3, RP11-736K12.1, RP11-413N13.1, IGHJ2P, IGHVII-65-1, HSFY6P, RP11-429G17.2, KRTAP9-10P, LL22NC03-48A11.14, RP11-432M8.4, RP11-313I2.8, GU182338.2,
GS1-388B5.8, RP11-408E5.8, FABP5P13, IGKV2D-36, USP9YP16, RP11-32B5.4, TRIM60P8Y, RP11-417P24.1, CDY2B, CH17-60O17.1, AC015818.6, RP11-27G13.5, RP11-19P22.3, RPL7AP13, PGBD4P6, IGKV3D-31, IGHJ3P, DASS-397D15.5, AF196972.10, AC010655.1, USP9YP23, GU182357.5, ELOCP15, ELOCP8, RP11-378N18.1,
PLCE1P1, RFPL4AP7, RP11-359P14.3, ELOCP5, IGKV1OR2-11, IGKV1OR2-9, SNRPGP7, RP1-249C1.1, RP11-485B17.12, ELOCP10, ELOCP34, RP11-366N18.5, RBMY2UP, CH17-60O17.6, TRAPPC2P4, RP11-483E23.5, CTHRC1P1, RP5-1193P9.2, MTND3P20, DUX4L1, DUX4L2, DUX4L3, DUX4L5, DUX4L6, CTD-2526L21.2,
CTD-2200P10.3, RBMY1KP, RP11-373F14.2, RP1-81D8.6, IGHD3OR15-3A, IGHD3OR15-3B, TRIM60P10Y, ELOCP13, RP11-700E23.3, RPS29P13, GU182352.4, KRTAP9-11P, TSPY20P, IGHV1OR16-4, IGLV3-17, RP13-324D24.1, RP1-43O17.2, CTD-2054H24.1, RP11-448N11.3, CT476828.1, CT476828.10, CT476828.12, CT476828.13, CT476828.14, CT476828.16,
CT476828.17, CT476828.18, CT476828.19, CT476828.2, CT476828.23, CT476828.24, CT476828.25, CT476828.3, CT476828.4, CT476828.6, CT476828.9, RP4-608O15.3, PHKG1P4, RP11-677O4.5, RP11-303G3.10, RP6-166C19.22, RP11-284H12.1, RP11-31A23.1, IGHV3-54, RP11-380N8.6, AC007967.2, IGKV2-18, MTND3P24, MRPS17P5, PRR20FP
